Organism: Homo sapiens
Source: Rat Genome Database disease ontology annotations
Evidence codes: IAGP association of genotype and phenotype

Genes annotated directly (18):
- ACADM (acyl-CoA dehydrogenase medium chain): IAGP from ClinVar PMID:11346377
- ADD1 (adducin 1): IAGP from ClinVar PMID:32641753
- ASXL3 (ASXL transcriptional regulator 3): IAGP from ClinVar PMID:25741868
- BRPF1 (bromodomain and PHD finger containing 1): IAGP from ClinVar PMID:25741868
- CAPN15 (calpain 15): IAGP from ClinVar PMID:25741868
- CREBBP (CREB binding lysine acetyltransferase): IAGP from ClinVar; IAGP from ClinVar PMID:25741868
- CTNNB1 (catenin beta 1): IAGP from ClinVar PMID:25741868
- EP300 (EP300 lysine acetyltransferase): IAGP from ClinVar PMID:25741868
- HBB (hemoglobin subunit beta): IAGP from ClinVar PMID:14576320
- HMGCS2 (3-hydroxy-3-methylglutaryl-CoA synthase 2): IAGP from ClinVar PMID:25741868
- KMT2D (lysine methyltransferase 2D): IAGP from ClinVar; IAGP from ClinVar PMID:25741868
- MEFV (MEFV innate immunity regulator, pyrin): IAGP from ClinVar PMID:10090880
- NIPBL (NIPBL cohesin loading factor): IAGP from ClinVar PMID:30311386
- ODAD2 (outer dynein arm docking complex subunit 2): IAGP from ClinVar PMID:25741868
- PHF6 (PHD finger protein 6): IAGP from ClinVar PMID:25741868
- PKHD1 (PKHD1 ciliary IPT domain containing fibrocystin/polyductin): IAGP from ClinVar PMID:25741868
- PQBP1 (polyglutamine binding protein 1): IAGP from ClinVar PMID:21267006
- PTPN11 (protein tyrosine phosphatase non-receptor type 11): IAGP from ClinVar PMID:11992261

Genes annotated directly: IAGP from ClinVar (5):
CIC, INTS1, GCH1, PUF60, EXOC3L2

Disease: Fused Kidney
Congenital fusion of two kidneys.
Identifier: DOID:9004108
Synonyms: Cake Kidney; Cake Kidneys; Congenital Fusion of Kidneys; Congenital Lobulation of Kidneys; Crossed Fused Ectopia; Crossed Fused Ectopia of Kidneys
Parent terms: is a Urogenital Abnormalities
